GO term: NADPH dehydrogenase (quinone) activity
Species: Pseudomonas aeruginosa PAO1
Database: Gene Ontology annotations
Description: Catalysis of the reaction: NADPH + H+ + a quinone = NADP+ + a quinol.
Identifier: GO:0008753
Parent terms: is a NAD(P)H dehydrogenase (quinone) activity; is a NADPH dehydrogenase activity
Aspect: molecular function
Evidence codes: IEA electronic annotation; ISS sequence or structural similarity

Genes annotated directly (2):
- wrbA (NAD(P)H dehydrogenase): enables, ISS; IEA
- PA2580 (hypothetical protein): enables, IEA
